Organism: Rattus norvegicus
Source: Rat Genome Database Pathway Ontology annotations
Evidence codes: ISO sequence orthology

Genes annotated directly (2):
- Ins2 (insulin 2): ISO PMID:9809695
- Insr (insulin receptor): ISO PMID:9809695

Pathway: altered insulin signaling pathway
An insulin signaling pathway that deviates from what its normal course should be. Deregulation of insulin signaling can have profound health consequences due to its potential to alter glucose and energy homeostasis.
Identifier: PW:0000596
Parent terms: is a insulin signaling pathway; is a altered energy homeostasis pathway; is a altered peptide and protein hormone signaling pathway; is a altered glucose homeostasis pathway
